Disease: polycythemia
Species: Homo sapiens
Database: Alliance of Genome Resources disease annotations
Description: A bone marrow disease characterized by an increased number of red blood cells in the bloodstream resulting in thicker blood and reduced blood flow.
Identifier: DOID:8432
Synonyms: erythrocythemia; erythrocytoses; Erythrocytosis; polycythemias
Parent terms: is a bone marrow disease; is a hematopoietic system disease
Child terms with annotated genes: hypermanganesemia with dystonia 1 (1); primary polycythemia (18); acquired polycythemia (2)
Evidence codes: IAGP association of genotype and phenotype; IEA electronic annotation; IMP mutant phenotype

Associated genes (8):
- ACE (angiotensin I converting enzyme): implicated, IMP PMID:18339134
- EGLN1 (egl-9 family hypoxia inducible factor 1): implicated, IAGP PMID:21828119; IAGP PMID:16407130; IAGP PMID:21933857; 1 more
- EPAS1 (endothelial PAS domain protein 1): implicated, IAGP PMID:18650473; IAGP PMID:25792003
- EPOR (erythropoietin receptor): implicated, IMP PMID:11158582 | marker via orthology, IEA based on Epor (Rno)
- GATA1 (GATA binding protein 1): marker via orthology, IEA based on Gata1 (Rno)
- HBB (hemoglobin subunit beta): implicated, IAGP PMID:4719677
- SERPINE1 (serpin family E member 1): marker via orthology, IEA based on Serpine1 (Rno)
- VHL (von Hippel-Lindau tumor suppressor): implicated, IAGP PMID:16210343

Further genes annotated to more specific terms (16):
BCL2L1 BPGM CD36 ELANE EPO GSR GSTM1 HBA1 HBA2 HFE JAK2 PXK SH2B3 SLC30A10 SNX16 VHLL
